hypolipoproteinemia
Rattus norvegicus, Alliance of Genome Resources disease annotations

A lipid metabolism disorder that is characterized by unusually low levels of fats in the blood.

Identifier: DOID:1387
Synonyms: hypolipoproteinaemia; hypolipoproteinemias; hypoprebetalipoproteinemia
Parent terms: is a lipid metabolism disorder; is a Dyslipidemias
Child terms with annotated genes: abetalipoproteinemia (1); hypobetalipoproteinemia (7); Norum disease (1); Hypoalphalipoproteinemias (3)
Evidence codes: IEA electronic annotation

Associated genes (3):
- Abca1 (ATP binding cassette subfamily A member 1): implicated via orthology, IEA based on ABCA1 (Hsa)
- Il1b (interleukin 1 beta): marker via orthology, IEA based on IL1B (Hsa)
- Apoa1 (apolipoprotein A1): implicated via orthology, IEA based on APOA1 (Hsa)

Further genes annotated to more specific terms (8):
Angptl3, Apob, Apoc2, Lcat, Mttp, Pcsk9, Pitpna, Sar1b
